# Abnormal Olfactory Bulb Morphology MP:0000819

Organism: Mus musculus
Source: Enrichr library MGI Mammalian Phenotype Level 4 2024
Set type: genes associated with a phenotype
Resource: http://www.informatics.jax.org/

Genes (59):
Rala, Ncam1, Sall1, Dlx5, Ebf2, Map3k12, Sox11, Ski, Rora, H13, Chd7, Npc1, Efna2, Or10a4, Nek1, Ccdc88a, Psph, TP53BP2, Pten, Ncam2, Arx, Reln, Naglu, Zfp423, Rpl38,
Zic2, Dab1, Lhx2, Adcy3, Map1b, Sema3a, Zeb1, Vac14, Mecp2, Prok2, Atp11a, Htt, Clp1, Rpgrip1l, Casp3, Setd5, Cit, Egfr, MORC2, Cnga2, Agtpbp1, Traf6, Trio, Id2, Kif14,
Bbs5, Fyn, Lrp2, Adh7, Vax1, Prokr2, Sox10, Prnp, Pafah1b1
